Relations of Homo sapiens CTDSPL in MSigDB transcription factor motif sets, through Pathway Commons

CTDSPL has its expression controlled by MAZ; NR3C1; TFAP4.